microRNA set: LINC00894
Species: Homo sapiens
Database: miEAA, NPInter precursor

microRNAs (5):
- hsa-mir-320a
- hsa-mir-122
- hsa-mir-150
- hsa-mir-196a-2
- hsa-mir-98
